Organism: Homo sapiens
Source: miEAA, NPInter mature

microRNAs (8):
hsa-miR-424-5p, hsa-miR-497-3p, hsa-miR-103a-2-5p, hsa-miR-449b-3p, hsa-miR-449a, hsa-miR-15b-5p, hsa-miR-152-3p, hsa-miR-23b-3p

microRNA set: RAD51
